# X-linked intellectual disability-short stature-overweight syndrome

Organism: Caenorhabditis elegans
Source: Alliance of Genome Resources disease annotations
Evidence codes: IEA electronic annotation

A syndromic X-linked intellectual disability characterized by borderline to severe intellectual disability often associated with speech delay, short stature, elevated body mass index, and a truncal obesity pattern in older males that has material basis in hemizygous mutation in the THOC2 gene on chromosome Xq25.

Associated genes (1):
- thoc-2 (THO complex subunit 2): implicated via orthology, IEA based on THOC2 (Hsa), Thoc2 (Mmu)

Identifier: DOID:0112056
Synonyms: Kumar type of X-linked syndromic intellectual developmental disorder; MRX12; MRX35; MRXSK; XLID12; X-linked intellectual developmental disorder 12
Parent terms: is a syndromic X-linked intellectual disability; is a X-linked recessive disease
